Kinase: CDK8 (cyclin dependent kinase 8)
Species: Homo sapiens
Database: KEA3, PhosphoSitePlus 2021 library
Content: substrates from PhosphoSitePlus

Substrates (6):
SMAD3 E2F1 CCNH NOTCH1 SMAD1 H3C1
